# histone H4K16ac reader activity

Organism: Xenopus laevis
Source: Gene Ontology annotations
Aspect: molecular function
Evidence codes: ISS sequence or structural similarity

A histone reader that recognizes a histone H4 acetylated at lysine 16.

Genes annotated directly (1):
- baz2a.L (bromodomain adjacent to zinc finger domain 2A L homeolog): enables, ISS

Identifier: GO:0140046
Parent terms: is a histone H4 reader activity
